Kinase: STK38 (serine/threonine kinase 38)
Organism: Homo sapiens
Source: KEA3, PhosphoSitePlus 2021 library
Content: substrates from PhosphoSitePlus

Substrates (5):
YAP1, XPO1, RAB3IP, STK38, KIF23
